Disease: hydatidiform mole, recurrent, 1
Species: Homo sapiens
Database: GenCC gene-disease validity submissions
Identifier: MONDO:0009273

Genes (1):
- NLRP7 (NLR family pyrin domain containing 7): strong (autosomal recessive, Labcorp Genetics (formerly Invitae)) PMID:18039680 PMID:19066229; strong (autosomal recessive, PanelApp Australia) PMID:19066229 PMID:19246479
